# vestibulocochlear nerve development

Organism: Homo sapiens
Source: Gene Ontology annotations
Aspect: biological process
Evidence codes: IEA electronic annotation; ISS sequence or structural similarity

The process whose specific outcome is the progression of the vestibulocochlear nerve over time, from its formation to the mature structure. This sensory nerve innervates the membranous labyrinth of the inner ear. The vestibular branch innervates the vestibular apparatus that senses head position changes relative to gravity. The auditory branch innervates the cochlear duct, which is connected to the three bony ossicles which transduce sound waves into fluid movement in the cochlea.

Genes annotated directly (2):
- CHRNB2 (cholinergic receptor nicotinic beta 2 subunit): involved in, ISS
- NPR2 (natriuretic peptide receptor 2): involved in, IEA

Further genes annotated to more specific terms (7):
- ATP8B1 (ATPase phospholipid transporting 8B1)
- DCANP1 (dendritic cell associated nuclear protein 1)
- NEUROG1 (neurogenin 1)
- NRP1 (neuropilin 1)
- NRP2 (neuropilin 2)
- PAX2 (paired box 2)
- TIFAB (TIFA inhibitor)

Identifier: GO:0021562
Synonyms: acoustic nerve development; CN VIII development; cranial nerve 8 development; cranial nerve VIII development
Parent terms: is a cranial nerve development
Child terms with annotated genes: vestibulocochlear nerve maturation (1); vestibulocochlear nerve morphogenesis (7)
